Organism: Mus musculus
Source: MSigDB 2026.2.Mm, GO molecular function

Members (9):
Ambp, Cyb5r1, Cyb5r2, Cyb5r3, Cyb5r4, Cyb5rl, Mtrr, Ndor1, Por

Gene set: GOMF_OXIDOREDUCTASE_ACTIVITY_ACTING_ON_NAD_P_H_HEME_PROTEIN_AS_ACCEPTOR
oxidoreductase activity, acting on NAD(P)H, heme protein as acceptor
Exact source: GO:0016653
